Gene list: posterior lateral line neuromast development
Species: Danio rerio
Database: FishEnrichr library Phenotype GeneRIF
Set type: genes linked to the term through PubMed papers that mention both

Genes (9):
- smad5 (SMAD family member 5)
- cxcl12a (C-X-C motif chemokine ligand 12a)
- dusp6 (dual specificity phosphatase 6)
- canx (calnexin)
- snai1b (snail family zinc finger 1b)
- tgfb1a (transforming growth factor, beta 1a)
- lef1 (lymphoid enhancer binding factor 1)
- hdac1 (histone deacetylase 1)
- prnpa (prion protein a (Kanno blood group))
